multi-eIF complex
Schizosaccharomyces pombe, Gene Ontology annotations

A multifactor complex composed of multiple translation initiation factors and the initiatior tRNAiMet, which is ready to bind to the small (40S) ribosome to form the 43S preinitiation complex. In S. cerevisiae, this complex is composed of eIF1, eIF2, eIF3, and eIF5.

Identifier: GO:0043614
Synonyms: multifactor translation initiation factor (eIF) complex
Parent terms: is a ribonucleoprotein complex; part of cytoplasm
Aspect: cellular component
Evidence codes: ISO sequence orthology

Genes annotated directly (1):
- tif212 (translation initiation factor eIF2 beta subunit tif212): part of, ISO
